photoreceptor outer segment membrane
Sus scrofa, Gene Ontology annotations

The membrane surrounding the outer segment of a vertebrate photoreceptor.

Identifier: GO:0042622
Parent terms: is a ciliary membrane; part of photoreceptor outer segment
Aspect: cellular component
Evidence codes: IBA biological aspect of ancestor; IEA electronic annotation; ISS sequence or structural similarity

Genes annotated directly (9):
- ANK3 (ankyrin 3): is active in, IEA
- GUCA1A (guanylate cyclase activator 1A): is active in, IEA
- GUCY2D (guanylate cyclase 2D, retinal): is active in, IBA; IEA | located in, IEA
- PDE6A (phosphodiesterase 6A): is active in, IBA | located in, IEA
- PDE6B (phosphodiesterase 6B): is active in, IBA | located in, IEA
- PDE6G (phosphodiesterase 6G): is active in, IBA
- PDE6H (phosphodiesterase 6H): is active in, IBA
- PRCD (photoreceptor disc component): is active in, IBA | located in, IEA
- RHO (rhodopsin): located in, ISS; IEA

Genes annotated directly: located in, IEA (7):
CDHR1 GNAT1 GNAT2 GNAT3 PDE6C PROM1 ROM1
